Organism: Mus musculus
Source: Alliance of Genome Resources disease annotations
Evidence codes: IEA electronic annotation

Associated genes (2):
- Frmd3 (FERM domain containing 3): implicated via orthology, IEA based on Frmd5 (Dme)
- Frmd5 (FERM domain containing 5): implicated via orthology, IEA based on FRMD5 (Hsa), Frmd5 (Dme)

Disease: neurodevelopmental disorder with eye movement abnormalities and ataxia
An autosomal dominant intellectual developmental disorder that is characterized by global developmental delay apparent from infancy and that has material basis in heterozygous mutation in the FRMD5 gene on chromosome 15q15. Affected individuals show delayed walking with an unsteady gait, variably impaired intellectual development, learning disabilities, and speech difficulties.
Identifier: DOID:0081275
Synonyms: FRMD5-related condition; NEDEMA
Parent terms: is a autosomal dominant intellectual developmental disorder; is a Ataxia; is a Eye Abnormalities
